Hyperinsulinism due to glucokinase deficiency ORPHA:79299
Homo sapiens, Enrichr library Orphanet Augmented 2021

Set type: genes associated with a disease
Resource: http://www.orphadata.org/

Genes (101):
BTBD17, DPYSL4, KIF1A, PIANP, NEFM, SULT4A1, ASTN1, TAGLN3, SEMA5B, TMEM151B, TMEM59L, TTBK1, TMEM198, BMERB1, DAB1, CCDC92B, APLP1, NAP1L3, MAGED4B, CALY, LRRTM1, SLC8A2, PNMA8A, KIF5A, PLPPR5,
SHC2, SCG5, BEX1, STMN2, TCEAL7, MYL7, CPT1C, GRIK5, HAPLN4, TMEM240, FNDC4, MAPK8IP1, NDRG4, KCNQ2, SERP2, FBLL1, TCEAL5, CELF3, MPP2, ST8SIA3, PSD, MAGED4, MAGEL2, CDO1, APBB1,
C14orf132, CAND2, SV2A, DUSP26, TUBB2B, MAP6, REEP2, GAP43, OLFM2, TMEM179, NPTX2, NCAN, SYN1, SYT4, OPCML, CCDC184, RND2, FEZ1, CACNG7, CLIP3, ABCG4, GNAO1, TRO, ACTL6B, PNMA8B,
SPEG, CFC1, MCHR1, CHN1, NYAP1, CBLN1, GAL3ST3, CHRNA4, INA, SMIM10L2B, SLC45A1, EFNB3, SALL2, CRMP1, PCBP4, GCK, SMIM10L2A, BRINP1, NACAD, TCEAL2, TM6SF2, PTPRN, BRSK1, VAT1L, VPS37D,
SLC22A17
